GO0008374 o acyltransferase activity
Mus musculus, miEAA, miRWalk GO mature

microRNAs (5):
mmu-miR-149-5p mmu-miR-24-3p mmu-miR-340-5p mmu-miR-7b-5p mmu-miR-9-5p
